Organism: Homo sapiens
Source: Enrichr library DisGeNET
Set type: genes associated with a disease
Resource: https://www.disgenet.org

Genes (21):
ELOVL7 HLA-DRB1 RBM45 SULT1E1 PSENEN IL12RB1 SULT1B1 IL20 KDF1 HLA-A SHH NCSTN PSEN1 IL17D IL17B TLR4 CYP4F3 MIR21 GJB2 IL22 TNF

Gene set: Hidradenitis Suppurativa
